Organism: Sus scrofa
Source: Gene Ontology annotations
Aspect: biological process
Evidence codes: IEA electronic annotation

Genes annotated directly (2):
- DGKQ (diacylglycerol kinase theta): involved in, IEA
- H6PD (hexose-6-phosphate dehydrogenase/glucose 1-dehydrogenase): involved in, IEA

Further genes annotated to more specific terms (2):
- F1RTW1
- BMP2 (bone morphogenetic protein 2)

GO term: regulation of cortisol biosynthetic process
Any process that modulates the frequency, rate or extent of cortisol biosynthetic process.
Identifier: GO:2000064
Synonyms: regulation of cortisol biosynthesis; regulation of cortisol formation; regulation of cortisol synthesis
Parent terms: is a regulation of ketone biosynthetic process; is a regulation of glucocorticoid biosynthetic process; is a regulation of alcohol biosynthetic process
Regulates: regulates cortisol biosynthetic process
Child terms with annotated genes: negative regulation of cortisol biosynthetic process (2)
